Organism: Schizosaccharomyces pombe
Source: Gene Ontology annotations
Aspect: molecular function
Evidence codes: IBA biological aspect of ancestor; IEA electronic annotation

Genes annotated directly (1):
- bpl1 (biotin-protein ligase): enables, IEA; IBA

GO term: biotin--[biotin carboxyl-carrier protein] ligase activity
Catalysis of the reaction: ATP + biotin + L-lysyl-[protein] = AMP + diphosphate + H+ + N(6)-biotinyl-L-lysyl-[protein].
Identifier: GO:0004077
Synonyms: biotin-protein ligase activity
Parent terms: is a ligase activity, forming carbon-nitrogen bonds; is a catalytic activity, acting on a protein
